Gene set: Transport Of Gamma-Carboxylated Protein Precursors From Endoplasmic Reticulum To Golgi Apparatus R-HSA-159763
Species: Homo sapiens
Database: Enrichr library Reactome 2022
Set type: genes taking part in a curated pathway
Resource: https://reactome.org/download-data

Genes (9):
PROS1, PROC, GAS6, TTF2, F9, PROZ, FAM110A, BGLAP, F7
